Lysosome: other
Caenorhabditis elegans, WormCat

Genes (12):
cln-3.1, cln-3.2, cln-3.3, lmp-1, lmtr-2, lmtr-5, snx-6, vps-16, vps-18, vps-33.2, vps-41, Y73B6BL.289
